Organism: Homo sapiens
Source: Gene Ontology annotations
Aspect: molecular function
Evidence codes: IBA biological aspect of ancestor

Genes annotated directly (1):
- CWF19L1 (CWF19 like cell cycle control factor 1): enables, IBA

GO term: RNA lariat debranching enzyme activator activity
Binds to and increases the activity of an RNA lariat debranching enzyme.
Identifier: GO:0061632
Parent terms: is a ribonuclease activator activity
